Organism: Homo sapiens
Source: Enrichr library Rare Diseases AutoRIF ARCHS4 Predictions
Set type: genes associated with a disease
Resource: https://amp.pharm.mssm.edu/geneshot/

Genes (200):
ACADS ADH1C ADRM1 AHCY AKT1S1 ALYREF ARF1 ARHGEF16 ASL ASS1 ATAD3A AURKAIP1 BAK1 BCAP31 BSG C1QBP CANT1 CBR1 CCDC86 CCL15-CCL14 CCT3 CCT7 CD9 CDC20 CDC37
CDCA5 CDH17 CDX1 CDX2 CGN CHERP CLCA4 CLDN23 CLDN7 CLPTM1 CLPTM1L CLRN3 CLTB CLUH CYC1 DDT DDX54 DHX37 E2F1 EIF3B EIF4G1 EIF5A EIF6 ENTPD8 EPCAM
EPS8L3 ESPL1 ESRRA FABP1 FAM3D FASTKD4 FEN1 FUT3 GAL GCN1 GIPC1 GMDS GNA11 GPA33 GPS1 GRWD1 GSTO1 GUCY2C H2AX HASPIN HDGF HNRNPAB HNRNPF HSD11B2 ICMT
IFRD2 INCENP INF2 IRAK1 ISOC2 ISX KHSRP KIAA2013 KIFC1 KLF16 KRT20 LGALS4 LMAN2 LMNB2 LONP1 LRRC59 LSR LYPD8 MAZ MCM2 MGAT4B MISP MOGAT2 MRPL12 MRPL37
MRPL4 MRPS2 MRPS34 MYBBP1A MYBL2 MYO1D NCLN NECTIN2 NELFB NHERF4 NME2 NOC2L NR1I2 NR2F6 NXPE4 OTC P4HB PCK2 PDLIM1 PEPD PES1 PGAM1 PHB1 PHB2 PHGR1
PLCB3 PLK1 POLD1 POLR2E PPAN PPIF PPP1R14B PPP4C PRCC PRDX1 PRDX4 PRELID1 PRPF19 PRR15L PRSS8 PSMD3 PTBP1 PTGES2 RANGAP1 RBM42 REEP6 RHOC RNPEP RPL8 RRP9
RRS1 SDCBP2 SDF4 SHMT1 SIGMAR1 SLC25A10 SLC25A5 SLC26A3 SLC27A4 SLC39A1 SLC4A2 SLC9A3 SMG5 SMPD4 SNRPB SPR SPSB1 SRM SSNA1 ST14 STIP1 SURF4 TEAD4 THOP1 TK1
TMED9 TMEM250 TMEM54 TMEM82 TOMM40 TRAF7 TRAP1 TRIM28 TRIP10 TSPAN8 TST TTLL12 TUBB4B TUFM U2AF2 UBE2M UBE2S UPF1 VARS1 VCP WDR5 ZDHHC5 ZG16 ZNF598 ZNF768

Gene set: APUDoma
